# beta-endorphin receptor activity

Organism: Homo sapiens
Source: Gene Ontology annotations
Aspect: molecular function
Evidence codes: IBA biological aspect of ancestor; IEA electronic annotation; IMP mutant phenotype

Combining with beta-endorphin, and transmitting the signal across the membrane by activating an associated G-protein. Beta-endorphin is a peptide, 31 amino acids long, resulting from processing of the precursor proopiomelanocortin (POMC).

Genes annotated directly (1):
- OPRM1 (opioid receptor mu 1): enables, IMP PMID:9689128; IEA; IBA

Identifier: GO:0004979
Parent terms: is a melanocortin receptor activity; is a G protein-coupled opioid receptor activity; is a neuropeptide receptor activity
